Organism: Homo sapiens
Source: Probes & Drugs

Targets (7):
- PRKAG2 (protein kinase AMP-activated non-catalytic subunit gamma 2): biochemical pActivity 7.93; cellular pActivity 6.55
- PRKAG1 (protein kinase AMP-activated non-catalytic subunit gamma 1): biochemical pActivity 7.93; cellular pActivity 6.55
- PRKAA2 (protein kinase AMP-activated catalytic subunit alpha 2): biochemical pActivity 7.93; cellular pActivity 6.55
- PRKAG3 (protein kinase AMP-activated non-catalytic subunit gamma 3): biochemical pActivity 7.93; cellular pActivity 6.55
- PRKAA1 (protein kinase AMP-activated catalytic subunit alpha 1): biochemical pActivity 7.93; cellular pActivity 6.55
- PRKAB2 (protein kinase AMP-activated non-catalytic subunit beta 2): biochemical pActivity 7.93; cellular pActivity 6.55
- PRKAB1 (protein kinase AMP-activated non-catalytic subunit beta 1): biochemical pActivity 7.93; cellular pActivity 6.55

Compound: PF-249
